# negative regulation of lipoprotein particle clearance (GO:0010985)

Organism: Mus musculus
Source: miEAA, GO Annotations mature

microRNAs (2):
- mmu-miR-128-3p
- mmu-miR-148a-3p
